Curated Gene Ontology annotations of one organism
Evidence codes: EXP inferred from experiment; IDA direct assay; NAS non-traceable author statement; TAS traceable author statement

extracellular region (cellular component, GO:0005576)
- Q9PW66 (Prokineticin Bv8): located in, EXP PMID:10422759
- P84212 (Bombesin-like peptide 1): located in, IDA PMID:15134346
- P84213 (Bombesin): located in, EXP PMID:4537042; located in, IDA PMID:15134346
- P84211 (Bombesin-like peptide 2): located in, IDA PMID:15134346
- P83056 (Kininogen-1): located in, IDA PMID:12230583; located in, EXP PMID:15134346
- P84215 (Tryptophyllin-13): located in, IDA PMID:15134346

defense response (biological process, GO:0006952)
- P84212: involved in, TAS PMID:15134346
- P84213: involved in, TAS PMID:15134346
- P84211: involved in, TAS PMID:15134346
- P83056: involved in, IDA PMID:12230583
- P84215: involved in, TAS PMID:15134346

negative regulation of smooth muscle contraction (biological process, GO:0045986)
- P83056: involved in, IDA PMID:12230583

positive regulation of smooth muscle contraction (biological process, GO:0045987)
- P84213: involved in, NAS PMID:4537042
- P83056: involved in, IDA PMID:12230583

regulation of insulin secretion (biological process, GO:0050796)
- P84212: involved in, IDA PMID:15134346
- P84213: involved in, IDA PMID:15134346
- P84211: involved in, IDA PMID:15134346
- P83056: involved in, IDA PMID:15134346
- P84215: involved in, IDA PMID:15134346

hormone activity (molecular function, GO:0005179)
- P84212: enables, TAS PMID:15134346
- P84213: enables, TAS PMID:15134346
- P84211: enables, TAS PMID:15134346
- P83056: enables, NAS PMID:12230583
- P84215: enables, TAS PMID:15134346

Organism: Bombina variegata
